Organism: Canis lupus familiaris
Source: Gene Ontology annotations
Aspect: molecular function
Evidence codes: IEA electronic annotation

Genes annotated directly (2):
- ISCU: enables, IEA
- GLRX5 (glutaredoxin 5): enables, IEA

GO term: iron-sulfur cluster chaperone activity
Binding to an iron-sulfur cluster and delivering it to an acceptor molecule.
Identifier: GO:0140132
Synonyms: iron-sulfur cluster carrier activity
Parent terms: is a metallochaperone activity
